Gene list: galactosylceramide metabolic process
Species: Homo sapiens
Database: Harmonizome dataset GO Biological Process Annotations 2023
Description: The chemical reactions and pathways involving galactosylceramides, any compound formed by the replacement of the glycosidic hydroxyl group of a cyclic form of galactose by a ceramide group. (Gene Ontology, GO_0006681)
Link: http://amigo.geneontology.org/amigo/term/GO_0006681
Set type: biological process
Association: gene-biological process associations from curated gene annotations
Measurement: association by literature curation

Genes (8):
- B3GALT1 (beta-1,3-galactosyltransferase 1)
- B3GALT2 (beta-1,3-galactosyltransferase 2)
- B4GALT3 (beta-1,4-galactosyltransferase 3)
- FA2H (fatty acid 2-hydroxylase)
- GAL3ST1 (galactose-3-O-sulfotransferase 1)
- GALC (galactosylceramidase)
- GBA3 (glucosylceramidase beta 3 (gene/pseudogene))
- UGT8 (UDP glycosyltransferase 8)
